# WDR53

Organism: Homo sapiens
Source: miEAA, miRTarBase mature

microRNAs (41):
- hsa-miR-7151-3p
- hsa-miR-4438
- hsa-miR-519d-3p
- hsa-miR-520d-3p
- hsa-miR-18a-3p
- hsa-miR-150-5p
- hsa-miR-4731-5p
- hsa-miR-93-5p
- hsa-miR-5589-5p
- hsa-miR-372-3p
- hsa-miR-520a-3p
- hsa-miR-7107-5p
- hsa-miR-520h
- hsa-miR-512-3p
- hsa-miR-520g-3p
- hsa-miR-520b-3p
- hsa-miR-20b-5p
- hsa-miR-302e
- hsa-miR-1913
- hsa-miR-1234-3p
- hsa-miR-520c-3p
- hsa-miR-17-5p
- hsa-miR-5089-5p
- hsa-miR-6504-3p
- hsa-miR-526b-3p
- hsa-miR-106a-5p
- hsa-miR-186-3p
- hsa-miR-6778-3p
- hsa-miR-302b-3p
- hsa-miR-4707-3p
- hsa-miR-302d-3p
- hsa-miR-20a-5p
- hsa-miR-183-5p
- hsa-miR-106b-5p
- hsa-miR-324-3p
- hsa-miR-302c-3p
- hsa-miR-6506-5p
- hsa-miR-302a-3p
- hsa-miR-373-3p
- hsa-miR-520e-3p
- hsa-miR-619-5p
